Pathway: Globoid Cell Leukodystrophy
Species: Mus musculus
Database: PathWhiz, Enrichment Map gene sets
Identifier: PW000202
Note: members projected from human orthologs

Genes (23):
Acer1, Acer3, Arsa, B4galt6, Cerk, Degs2, Enpp7, Gal3st1, Galc, Gba1, Gla, Glb1, Kdsr, Neu3, Plpp1, Sgms1, Sgpl1, Sgpp2, Sphk2, Sptlc1, Sptlc2, Ugcg, Ugt8a
